Gene set: WP_LET_7_INHIBITION_OF_ES_CELL_REPROGRAMMING
Species: Homo sapiens
Database: MSigDB 2026.2.Hs, WikiPathways
Description: let 7 inhibition of ES cell reprogramming
Exact source: WP3299

Members (15):
EGR1, KLF4, MIRLET7A1, MIRLET7A2, MIRLET7C, MIRLET7D, MIRLET7E, MIRLET7F1, MIRLET7F2, MIRLET7G, MIRLET7I, MYC, POU5F1, SOX2, TRIM71
